Organism: Arabidopsis thaliana
Source: Plant Cistrome DAP-seq (O'Malley et al. 2016)
Assay: DAP-seq on native, methylated leaf genomic DNA
Peaks: 377
Target rule: peak summit from 1,000 bp upstream to 200 bp downstream of the gene start

Genes with a peak near their start (96):
AT2G47410, AT1G75230, AT4G20115, UBP11, AT1G53760, MIR867, AT3G12835, ARF14, AT2G47390, AT3G07720, PUM15, AT5G52790, AT2G18330, AT3G55170, AT1G74580, AT3G45935, AT1G51520, AT4G10320, AT3G45243, AT1G07660, AT4G14105, AT3G32896, DL1D, TIF3H1, NRPD4,
AT4G01590, AT2G07687, AT2G30942, AT5G35230, AT2G28270, LYM3, AT5G28465, AT2G09838, VLN4, AMK2, AT2G02170, TRX-M4, HD2B, AT3G46350, AT3G41979, AT3G60180, ATAUX2-11, AT3G42380, AT3G07710, AT2G24650, HOL2, AT3G21470, AT1G41920, RLK902, BSL3,
RTFL15, GSTU8, AT4G14104, NRP1, AT3G28500, AT1G27213, AT2G35580, AT2G37030, AT4G12917, GPAT2, PEP, AT5G29210, AT5G06110, AT2G48160, AT2G01023, EMB2296, AT1G05350, AT5G23350, ARFA1F, AT1G28080, AT3G32905, AT4G39590, AT2G35030, URO, AT1G30860,
AT3G13990, AT2G25950, TSK, bZIP6, DSI-1VOC, DIN11, AT2G43930, AT5G06120, AT1G77620, AT5G10340, AT4G01023, AT4G05380, AT2G30060, PAP1, AT3G45200, AT3G55180, AT2G15185, CYCD3;1, ULT2, AT2G27590, AT4G01593

Regulon: AT2G33550 binding targets
Family: Trihelix
Product: Homeodomain-like superfamily protein
GEO sample: GSM1925665
